Organism: Homo sapiens
Source: Harmonizome dataset TargetScan Predicted Conserved microRNA Targets
Set type: microRNA
Association: target gene-microRNA associations predicted using conserved miRNA seed sequences
Measurement: association by computational motif search

Genes (21):
- ANKRD12 (ankyrin repeat domain 12)
- CDK5R2 (cyclin dependent kinase 5 regulatory subunit 2)
- ZNF207 (zinc finger protein 207)
- FXR2 (FMR1 autosomal homolog 2)
- RPH3A (rabphilin 3A)
- AKAP6 (A-kinase anchoring protein 6)
- CACNA1I (calcium voltage-gated channel subunit alpha1 I)
- TSGA13 (testis specific 13)
- SAMD4A (sterile alpha motif domain containing 4A)
- CTNND1 (catenin delta 1)
- ABHD8 (abhydrolase domain containing 8)
- PURA (purine rich element binding protein A)
- RBM42 (RNA binding motif protein 42)
- NIPBL (NIPBL cohesin loading factor)
- BBC3 (BCL2 binding component 3)
- CYP26B1 (cytochrome P450 family 26 subfamily B member 1)
- CCM2L (CCM2 like scaffold protein)
- MATN4 (matrilin 4)
- SPTBN4 (spectrin beta, non-erythrocytic 4)
- SRSF1 (serine and arginine rich splicing factor 1)
- NFIX (nuclear factor I X)

Gene set: hsa-miR-4738-5p
Link: http://www.targetscan.org/cgi-bin/targetscan/vert_70/targetscan.cgi?mirg=hsa-miR-4738-5p
